Organism: Homo sapiens
Source: Harmonizome dataset COSMIC Cell Line Gene CNV Profiles
Set type: cell line
Association: gene-cell line associations by copy number variation of gene across cell lines
Measurement: copy number variation by microarray

High copy number (312):
DMBX1, MOB3C, MKNK1, ATPAF1, KNCN, FAAH, MKNK1-AS1, LRRC41, TSPAN1, POMGNT1, NSUN4, UQCRH, ANKRD55, PIK3R3, RAD54L, LURAP1, NECTIN2, APOE, TOMM40, POLR2I, ENDOU, PFKM, OVOL3, TBCB, ASB8,
SLC48A1, COX6B1, NPHS1, ZBTB32, SENP1, LRFN3, HCST, SDHAF1, RBM42, TYROBP, HSPB6, ZNF565, COL2A1, CLIP3, UPK1A-AS1, ETV2, ALKBH6, HDAC7, LOC100134317, SYNE4, APLP1, HAUS5, ZNF146, KRTDAP, VDR,
THAP8, U2AF1L4, NFKBID, TMEM106C, RAPGEF3, PRODH2, IGFLR1, UPK1A, ARHGAP33, KMT2B, KIRREL2, LIN37, WDR62, PSENEN, HPN-AS1, ZNF569, LSR, ZNF566, TMEM147, ZNF260, GRAMD1A, LOC728752, MIR5196, ZNF570, LOC100128682,
FXYD7, FXYD5, FXYD3, FAM187B, CD22, FXYD1, ZNF571, LOC644189, SHKBP1, SCN1B, ZNF527, FFAR2, USF2, LGI4, ATP4A, SBSN, LTBP4, ZNF540, LINC00665, ZFP14, HPN, ZNF793, LOC100506469, ZNF571-AS1, MAG,
HAMP, ZFP82, DMKN, GAPDHS, FFAR1, RPAP3, ZNF792, PDCD2L, LSM14A, RHPN2, YIF1B, CATSPERG, DPF1, WDR88, LINC00489, C19orf33, SPINT2, GPATCH1, RASGRP4, SPRED3, LRP3, TSLIG3C, PSMD8, SLC7A10, KCNK6,
GARRE1, FAAP24, ZFP30, GGN, GPI, PPP1R14A, CEP89, SCGB2B2, SPTBN4, SCGB1B2P, ACP7, IFNL2, ZNF181, LOC400685, LINC00904, IFNL4, ZNF599, CAPN12, NCCRP1, UBA2, SYCN, PAK4, ZNF302, RYR1, SCGB2B3P,
ZNF30, CHST8, MAP4K1, WTIP, IFNL3, LGALS7, ACTN4, EIF3K, KCTD15, ZNF507, BLCAP, SIRT2, RGS9BP, ANKRD27, HNRNPL, FBXO17, NFKBIB, LINC00906, LOC400684, LOC100505835, RINL, ECH1, ZNF781, SARS2, FBXO27,
DPY19L3, CEBPA-DT, CEBPA, PDCD5, BLVRB, PEPD, TDRD12, NNAT, CEBPG, SLC7A9, MRPS12, SERTAD1, SERTAD3, HIPK4, MIR641, NUDT19, PLD3, PRX, C19orf47, IFNL1, GLCCI1, AKT2, UQCRFS1, COL28A1, CCNP,
TTC9B, LRFN1, MAP3K10, ICA1, NXPH1, GMFG, LINC03103, ZNF780A, ZNF780B, PAF1, PLEKHG2, EID2, RPS16, SELENOV, MED29, LEUTX, FCGBP, PSMC4, SUPT5H, ZNF546, DLL3, FBL, TSHZ3, MIR4530, ZFP36,
EID2B, LGALS13, TIMM50, DYRK1B, SAMD4B, CLC, ZNF536, LOC100129935, LGALS16, LGALS17A, LGALS14, POP4, PLEKHF1, C19orf12, LOC284395, PER3P1, VSTM2B, CCNE1, URI1, FFAR3, CAPNS1, COX7A1, ZNF829, ZNF585B, ZNF345,
ZNF585A, ZNF790, ZNF383, ZNF850, LOC284412, ZNF790-AS1, ZNF568, ZNF420, SLC2A13, ZNF875, ZNF382, ZNF529, ZNF567, ZNF461, LRRK2, CNTN1, LGALS7B, LGALS4, MUC19, ZNF607, LOC644554, LOC100631378, WDR87, SIPA1L3, ZNF573,
GYS2, LDHB, KCNJ8, ST8SIA1, CMAS, ABCC9, ETNK1, C2CD5, SMCO2, C12orf71, MED21, BMAL2, FGFR1OP2, TM7SF3, STK38L, INTS13, BHLHE41, MIR920, RASSF8-AS1, RASSF8, MIR4302, SSPN, ITPR2, LINC00477, SOX5,
BCAT1, LINC02909, IRAG2, ETFRF1, DNAI7, KRAS, IGHG1, IGHE, IGHD, ADAM6, FAM30A, LINC00226

Low copy number (11):
- KDM4B (lysine demethylase 4B)
- SNORD115-4 (small nucleolar RNA, C/D box 115-4)
- SNORD115-5 (small nucleolar RNA, C/D box 115-5)
- SNORD115-6 (small nucleolar RNA, C/D box 115-6)
- SNORD115-8 (small nucleolar RNA, C/D box 115-8)
- SNORD115-7 (small nucleolar RNA, C/D box 115-7)
- SHISA6 (shisa family member 6)
- DNAH9 (dynein axonemal heavy chain 9)
- ZNF18 (zinc finger protein 18)
- MAP2K4 (mitogen-activated protein kinase kinase 4)
- FAM86DP (family with sequence similarity 86 member D, pseudogene)

Gene set: KLE
